# Nervous system development

Organism: Rattus norvegicus
Source: Reactome, Enrichment Map gene sets
Note: members projected from human orthologs

Genes (221):
Actr3, Pip5k1c, Actb, Egfr, Grb10, Ptpra, Fyn, Mapk3, Arhgef7, St8sia4, Crmp1, Ephb6, Nrtn, Ap2b1, Plxna2, Tln1, Cdc42, Erbb2, Csnk2a1, Plxna3, Gfra4, Msn, Hsp90aa1, Itga5, Ephb2,
Actr2, Col4a5, Gfra1, Nras, Myo9b, Farp2, Fes, Grb7, Col4a1, Git1, Trem2, Numb, Plxnb1, Col4a3, Aph1a, Map2k2, Plxnd1, Irs2, Kif4b, Gab2, Gap43, Cdk5r1, Cd72, Plxna1, Epha5,
St8sia2, Itga9, Psen2, Vldlr, Rasa1, Ptprc, Lypla2, Shc3, Epha2, Cdk5, Kras, Ptk2, Itsn1, Nfasc, Pik3r3, Psen1, Trio, Fgfr1, Sptbn5, Dok6, Arpc2, Sema6d, Arpc1a, Col4a2, Sptbn2,
Mmp2, Plxnb3, Rac1, Ap2m1, Dscaml1, Gsk3b, Rnd1, Sdcbp, Sema4d, Ncstn, Ephb4, Hras, Sptan1, Arhgef12, Dpysl3, Ezr, Limk1, Cltc, Sptbn4, Plxnc1, Ank1, Dok1, Mapk1, Nck1, Spta1,
Itgb3, Dpysl4, Efna3, Efna4, Lyn, Rock2, Sdc2, Gfra3, Col4a4, Arpc5, Rhoa, Grb2, Efna1, Pak3, Itga2b, Dscam, Nrp1, Ntn4, Csnk2b, Rap1gap, Sptb, Dpysl5, Sh3gl2, Dok5, Prkca,
Arhgap35, Rras, Mmp9, L1cam, Pik3cb, Kalrn, Epha10, Rock1, Actg1, Plcg1, Vav2, Sptbn1, Tiam1, Dab1, Arhgef28, Ret, Psenen, Gab1, Efna2, Dok4, Pak2, Hsp90ab1, Ap2a1, Epha3, Itgb1,
Yes1, Arpc3, Artn, Arhgef11, Efnb3, Ap2s1, Dpysl2, Prkcq, Ephb3, Ap2a2, Unc5a, Ranbp9, Sos1, Arpc1b, Grin2b, Vav3, Ptpn11, Nck2, Met, Kif4a, Map2k1, Itgav, Efnb2, Dok2, Rhob,
Sema7a, Gfra2, Reln, Sema3e, Sema3a, Ncam1, Pik3r2, Pdlim7, Dnm3, Pspn, Myl12a, Adgrg6, Sema5a, Clta, Tyrobp, Csnk2a2, Gdnf, Mapk7, Epha6, Dnm2, Dnm1, Plxna4, Prkaca, Dcc, Grin1,
Pak1, Sh3kbp1, Rdx, Arpc4, Efna5, Pik3ca, Ngef, Pik3r1, Prkacb, Efnb1, Rps6ka5, Pik3cd, Ephb1, Epha1, Epha7, Sema4a, Shc1, Src, Epha4, Shank3, Frs2

Identifier: R-RNO-9675108.1
